Set: cldn6
Species: Homo sapiens
Database: Harmonizome dataset GeneRIF Biological Term Annotations
Description: claudin 6. Tight junctions represent one mode of cell-to-cell adhesion in epithelial or endothelial cell sheets, forming continuous seals around cells and serving as a physical barrier to prevent solutes and water from passing freely through the paracellular space. These junctions are comprised of sets of continuous networking strands in the outwardly facing cytoplasmic leaflet, with complementary grooves in the inwardly facing extracytoplasmic leaflet. This gene encodes a component of tight junction strands, which is a member of the claudin family. The protein is an integral membrane protein and is one of the entry cofactors for hepatitis C virus. The gene methylation may be involved in esophageal tumorigenesis. This gene is adjacent to another family member CLDN9 on chromosome 16.[provided by RefSeq, Aug 2010] (NCBI Entrez Gene Database, 9074)
Set type: biological term
Association: gene-biological term associations from literature-supported statements describing functions of genes
Measurement: association by literature curation

Genes (8):
- CLDN1 (claudin 1)
- CLDN6 (claudin 6)
- CLDN9 (claudin 9)
- FBN2 (fibrillin 2)
- RBP1 (retinol binding protein 1)
- RBP4 (retinol binding protein 4)
- TFPI2 (tissue factor pathway inhibitor 2)
- TMEFF2 (transmembrane protein with EGF like and two follistatin like domains 2)
